Gene list: MP:0005545 abnormal lens development
Species: Mus musculus
Database: Enrichr library MGI Mammalian Phenotype 2017
Set type: genes associated with a phenotype

Genes (23):
- Abi2 (abl interactor 2)
- Casp3 (caspase 3)
- Casp6 (caspase 6)
- Cdkn1c (cyclin dependent kinase inhibitor 1C)
- Cdkn2a (cyclin dependent kinase inhibitor 2A)
- Cryge (crystallin, gamma E)
- Fgf9 (fibroblast growth factor 9)
- Foxe3 (forkhead box E3)
- Gja8 (gap junction protein, alpha 8)
- Gje1 (gap junction protein, epsilon 1)
- Grip1 (glutamate receptor interacting protein 1)
- Maf (MAF bZIP transcription factor)
- Med1 (mediator complex subunit 1)
- Mip (major intrinsic protein of lens fiber)
- Pax6 (paired box 6)
- Pitx2 (paired-like homeodomain transcription factor 2)
- Pitx3 (paired-like homeodomain transcription factor 3)
- Rax (retina and anterior neural fold homeobox)
- Prox1 (prospero homeobox 1)
- Pxdn (peroxidasin)
- Pygo2 (pygopus 2)
- Sox1 (SRY (sex determining region Y)-box 1)
- Vsx2 (visual system homeobox 2)
